Organism: Canis lupus familiaris
Source: miRDB v6.0
Method: targets predicted by MirTarget, scored from 50 to 100; a score above 80 is most likely real

Predicted targets, score 80 to 90 (49):
- ZKSCAN2 (zinc finger with KRAB and SCAN domains 2)
- RIPOR2 (RHO family interacting cell polarization regulator 2)
- INSIG1 (insulin induced gene 1)
- TBC1D30 (TBC1 domain family member 30)
- GYS1 (glycogen synthase 1)
- PARS2 (prolyl-tRNA synthetase 2, mitochondrial)
- NFASC (neurofascin)
- NMNAT2 (nicotinamide nucleotide adenylyltransferase 2)
- ATXN7L2 (ataxin 7 like 2)
- CNNM1 (cyclin and CBS domain divalent metal cation transport mediator 1)
- CLIP3 (CAP-Gly domain containing linker protein 3)
- KRT5 (keratin 5)
- TMEM50B (transmembrane protein 50B)
- LOC106557930 (GSK-3-binding protein FRAT2-like)
- ZNF362 (zinc finger protein 362)
- DIAPH1 (diaphanous related formin 1)
- ARPC5 (actin related protein 2/3 complex subunit 5)
- PREB (prolactin regulatory element binding)
- COL3A1 (collagen type III alpha 1 chain)
- MRPL54 (mitochondrial ribosomal protein L54)
- C12H6orf89 (chromosome 12 C6orf89 homolog)
- LOC102153921 (uncharacterized LOC102153921)
- ZBTB4 (zinc finger and BTB domain containing 4)
- GFPT2 (glutamine-fructose-6-phosphate transaminase 2)
- ROBO4 (roundabout guidance receptor 4)
- CGRRF1 (cell growth regulator with ring finger domain 1)
- TRH (thyrotropin releasing hormone)
- CA12 (carbonic anhydrase 12)
- PACS1 (phosphofurin acidic cluster sorting protein 1)
- METAP1 (methionyl aminopeptidase 1)
- COLEC12 (collectin subfamily member 12)
- PDLIM5 (PDZ and LIM domain 5)
- KRI1 (KRI1 homolog)
- TMEM183A (transmembrane protein 183A)
- ELMOD3 (ELMO domain containing 3)
- CLPX (caseinolytic mitochondrial matrix peptidase chaperone subunit X)
- PPP1R10 (protein phosphatase 1 regulatory subunit 10)
- ASCC2 (activating signal cointegrator 1 complex subunit 2)
- AXIN2 (axin 2)
- DNAJB13 (DnaJ heat shock protein family (Hsp40) member B13)
- PI4KB (phosphatidylinositol 4-kinase beta)
- FOSL1 (FOS like 1, AP-1 transcription factor subunit)
- PASK (PAS domain containing serine/threonine kinase)
- CPLX2 (complexin 2)
- H2BC7 (H2B clustered histone 7)
- TP53INP1 (tumor protein p53 inducible nuclear protein 1)
- FKBP8 (FKBP prolyl isomerase 8)
- ENY2 (ENY2 transcription and export complex 2 subunit)
- LEMD2 (LEM domain nuclear envelope protein 2)

Predicted targets, score 90 to 100 (15):
- ATAD3A (ATPase family AAA domain containing 3A)
- CRY2 (cryptochrome circadian regulator 2)
- DLX3 (distal-less homeobox 3)
- FMR1 (Fragile X messenger ribonucleoprotein 1)
- GALNT10 (polypeptide N-acetylgalactosaminyltransferase 10)
- HEYL (hes related family bHLH transcription factor with YRPW motif like)
- IMPA2 (inositol monophosphatase 2)
- KAT6A (lysine acetyltransferase 6A)
- NUTF2 (nuclear transport factor 2)
- OPCML (opioid binding protein/cell adhesion molecule like)
- PYM1 (PYM homolog 1, exon junction complex associated factor)
- RGS16 (regulator of G protein signaling 16)
- SUMO2 (small ubiquitin like modifier 2)
- WDR3 (WD repeat domain 3)
- ZDHHC9 (zinc finger DHHC-type palmitoyltransferase 9)

Transcript models since retired from RefSeq, score 80 or more (85):
XM_005639207 XM_014106959 XM_014108018 XM_005619524 XM_005619523 XM_005632687 XM_014114030 XM_014122240 XM_003435186 XM_014121577 XM_014121578 XM_857873 XM_014115125 XM_005619469 XM_014113199 XM_005635971 XM_005639210 XM_014122798 XM_005639206 XM_538469 XM_014109914 XM_846372 XM_005633520 XM_003431985 XM_005619470
XM_014113062 XM_005626062 XM_014120677 XM_014109570 XM_005622336 XM_014109704 XM_005619522 XM_005629807 XM_014109699 XM_534940 XM_014111562 XM_538268 XM_549155 XM_005619468 XM_005619520 XM_014122451 XM_005620302 XM_014113094 XM_005629112 XM_532613 XM_005639202 XM_005615343 XM_005619521 XM_005627283 XM_014120675
XM_005629113 XM_014109314 XM_014114077 XM_005629115 XM_546303 XM_014114029 XM_014109696 XM_005629110 XM_014118402 XM_005619519 XM_014115709 XM_014122797 XM_014114028 XM_014114762 XM_014112445 XM_005627282 XM_014114031 XM_005627095 XM_014109698 XM_005638870 XM_005632125 XM_532127 XM_005629808 XM_542068 XM_005618263
XM_005629111 XM_005619188 XM_014114531 XM_005623508 XM_014120676 XM_014122390 XM_005629116 XM_014117211 XM_005629117 XM_014121595

microRNA: cfa-miR-1843
